Organism: Mus musculus
Source: Gene Ontology annotations
Aspect: biological process
Evidence codes: IMP mutant phenotype

Genes annotated directly (2):
- Nphs1 (nephrosis 1, nephrin): involved in, IMP PMID:11136707
- Ptpro (protein tyrosine phosphatase receptor type O): involved in, IMP PMID:11086029

GO term: slit diaphragm assembly
The aggregation, arrangement and bonding together of a set of components to form a slit diaphragm, specialized cell-cell junction found between the interdigitating foot processes of the glomerular epithelium (the podocytes) in the vertebrate kidney, which is adapted for facilitating glomerular filtration.
Identifier: GO:0036060
Parent terms: is a filtration diaphragm assembly
